GO term: glycinergic synapse
Species: Sus scrofa
Database: Gene Ontology annotations
Description: A synapse that uses glycine as a neurotransmitter.
Identifier: GO:0098690
Parent terms: is a synapse
Aspect: cellular component
Evidence codes: IBA biological aspect of ancestor; IEA electronic annotation

Genes annotated directly (5):
- HSPA8 (heat shock protein family A (Hsp70) member 8): is active in, IEA
- LOC100525376 (glycine receptor subunit alpha-4): is active in, IBA; IEA
- GLRA3 (glycine receptor alpha 3): is active in, IBA
- GLRA2 (glycine receptor alpha 2): is active in, IBA; IEA
- GLRA1 (glycine receptor alpha 1): is active in, IBA; IEA
